# SREBF1 (sterol regulatory element binding transcription factor 1)

Organism: Homo sapiens
Source: ChEA3 tissue library, pancreas
Content: genes co-expressed with the factor in samples of this tissue

Co-expressed genes (300):
NCOR2, ABCA2, TMEM184B, INTS1, RAI1, NUMA1, PTPN23, CIC, CLSTN1, PITPNM1, ZNF865, NCDN, PNPLA6, PCNX3, RXRA, ATP13A1, TMEM129, RP11-958N24.1, PKD1P1, PPAN-P2RY11, KIAA2013, PLXNB2, DVL1, RUSF1, KLC2,
TNRC18, SCAF1, REPIN1, SLC38A10, CLCN7, LAMA5, ARAP1, TBC1D9B, MAP1S, CHPF, CHERP, POLRMT, DGCR2, PIK3R2, HACL2, ALG12, LONP1, GHDC, TAOK2, PLEKHH3, PRR12, SLC1A5, ZNF598, POR, ITPR3,
SDF4, CLIP2, MAN2B2, RFX1, ZNF316, CTBP1, SREBF2, TOR4A, CDIPT, NCLN, SBF1, AGRN, CDC42BPB, ESRRA, LRP5, SACK1H, LTBP3, RAVER1, ATG2A, ZNF628, ZDHHC8, SETD1A, TMEM250, ITPK1, PKD1,
SKI, SPTBN2, ATG9A, PWWP2B, LMF2, TOM1L2, AP2A1, SCRIB, FLYWCH1, SYVN1, TRMT2A, CLUH, RNF123, BCAR1, BCR, GGT7, NEURL4, ARSA, SLC26A1, TRAF7, MED16, ZNF574, GPAA1, VPS51, PPP6R1,
EVI5L, NAGLU, FBXL19, FIZ1, WDR24, BRAT1, C2CD2L, GNA11, UNC93B1, LTBR, TUT1, SLC7A5, TBC1D10B, SLC4A2, ATP13A2, PLEKHM2, FBRS, MBD3, SCAMP4, GRN, CELSR1, DDR1, ZNRF2P1, THEM6, TINAGL1,
ARHGAP39, ZNF213, RNF40, RP11-1212A22.1, FAM234A, MINK1, PPP1R26, MGAT4B, TMUB2, NELFB, ATXN2L, PIEZO1, AGAP3, MFSD12, PC, SAMD1, ARMC5, GJD3, UPF1, TIGD5, SLC52A2, NDOR1, ZNF687, GMEB2, FASN,
MLLT1, LRRC14, AP5B1, MEGF8, LRFN4, CEP170B, BRF1, SGSM2, AHDC1, ACTL10, MARCHF9, KLHL17, TRABD, KLHL26, ZFYVE28, SLC29A2, AP3D1, ZNF579, RIN1, USP20, DUS1L, REXO1, SLC6A9, DENND4B, MBOAT7,
INPPL1, RP11-49I11.3, NR1H2, TAS1R3, MAP3K11, FASTK, ABHD16B, METTL25B, TBL3, CBX4, TMEM132A, ALDH16A1, RNF187, EVPL, ITGB4, DNAJC5, FRMD8, CSNK1G2, PIM3, USP19, TAPBP, RBCK1, STRN4, MTA1, PKD1P6,
ADM2, MNT, TTLL12, SLC75A1, ZNF282, FBXO41, WIZ, TPCN1, EPHA2, PGAP6, RP11-392E22.5, ANKRD9, PLCD3, CAPN15, LGALS3BP, SPNS1, ZNF512B, PEX10, CASKIN2, STRA6, PLEC, FOXL1, TRIM11, SLC52A3, PKN1,
NCKIPSD, PPP1R37, TMUB1, GGN, DHRS3, PACS2, GAA, MED24, MAN1B1, ANAPC2, SRCAP, FAM3A, NOTCH1, SPATA25, XAB2, MTSS2, PELP1, TRAPPC14, CENPB, BAHCC1, IRF2BP1, PIGQ, DHX34, SETD1B, GIT1,
ELFN2, RNF31, RFNG, FBXL14, FBRSL1, XYLT2, SLC66A2, HS3ST1, SIPA1L3, ABCB8, HGS, BICRA, WDR81, RP11-5A19.5, CUEDC1, TUBGCP2, MVP, ABCD1, ZFP41, DVL2, SIX5, SELENOO, ST14, HDAC5, ZNF646,
SEMA4B, MAP7D1, PVRIG2P, DGKZ, ZNF837, TNK2, COMT, ADAMTS13, INPP5E, C8orf82, PFKL, LIPE, SBNO2, DGKQ, AGRP, HR, GIGYF1, KMT2B, TAF6, UCKL1, HSF1, MED15, HLA-U, HCFC1, ZNF335
